CACYBP (Homo sapiens): relations recorded in curated interaction databases

CACYBP interacts with AAR2 (BioGRID) [PMID 28515276]; AARS1 (BioGRID) [PMID 22863883]; ACO2 (BioGRID) [PMID 27684187]; ACTR1A (BioGRID) [PMID 34079125]; ACTR2 (BioGRID) [PMID 34079125]; ADCK1 (IntAct/BioGRID) [PMID 32707033]; AGR2 (BioGRID) [PMID 30575818]; AHNAK (BioGRID) [PMID 35831314]; AIM2 (IntAct/BioGRID) [PMID 25665578]; AKAP1 (BioGRID) [PMID 34079125]; ANAPC2 (BioGRID) [PMID 34079125]; ANXA2 (BioGRID) [PMID 26344197]; AP3D1 (IntAct) [PMID 25036637]; ARF6 (IntAct) [PMID 17353931]; ARHGAP29 (IntAct/BioGRID) [PMID 32203420]; ASXL1 (BioGRID) [PMID 36180891]; ASXL2 (BioGRID) [PMID 36180891]; ASXL3 (BioGRID) [PMID 36180891]; ATG16L1 (BioGRID) [PMID 30196744]; AURKB (IntAct/BioGRID) [PMID 32707033]; BAG2 (IntAct) [PMID 25036637]; BAP1 (BioGRID) [PMID 35446349]; BEX3 (BioGRID) [PMID 21988832]; BIRC3 (BioGRID) [PMID 30948266]; BIRC6 (BioGRID) [PMID 31213539].
CACYBP interacts with BRD4 (BioGRID) [PMID 32416067]; CALD1 (BioGRID) [PMID 35831314]; CAPZB (BioGRID) [PMID 35271311]; CARM1 (IntAct/BioGRID) [PMID 25036637]; CBX3 (BioGRID) [PMID 35831314]; CCDC6 (BioGRID) [PMID 35384245, 35705526]; CCNF (BioGRID) [PMID 36114006]; CCR2 (IntAct/BioGRID) [PMID 28298427]; CD8A (IntAct/BioGRID) [PMID 21988832]; CDK10 (IntAct/BioGRID) [PMID 32707033]; CEP104 (IntAct/BioGRID) [PMID 26638075]; CEP192 (BioGRID) [PMID 24613305]; CFLAR (IntAct) [PMID 25036637]; CFTR (IntAct) [PMID 36012204]; CHMP4C (BioGRID) [PMID 31586073]; CLTC (BioGRID) [PMID 35831314]; CLUAP1 (BioGRID) [PMID 29615496]; CNOT8 (IntAct) [PMID 17353931]; COPG1 (IntAct) [PMID 25036637]; CPOX (BioGRID) [PMID 35831314]; CPPED1 (BioGRID) [PMID 35831314]; CPT1A (IntAct) [PMID 25036637]; CRAT (IntAct) [PMID 25036637]; CSNK1A1 (IntAct/BioGRID) [PMID 32707033, 35831314]; CSNK1G2 (IntAct/BioGRID) [PMID 32707033].
CACYBP interacts with CTNNB1 (IntAct/BioGRID) [PMID 11389839, 21466614, 25241761, 35184390, 35831314]; CUL1 (BioGRID) [PMID 31754404]; CYLD (BioGRID) [PMID 27591049]; DDR1 (IntAct/BioGRID) [PMID 35384245]; DDRGK1 (BioGRID) [PMID 32807901]; DERL1 (BioGRID) [PMID 28137758]; DET1 (IntAct/BioGRID) [PMID 25036637, 37689310]; DHFR2 (BioGRID) [PMID 34079125]; DIRAS3 (BioGRID) [PMID 34079125]; DLD (IntAct/BioGRID) [PMID 29128334]; DNAAF11 (BioGRID) [PMID 26344197]; DNAJB5 (BioGRID) [PMID 33957083]; DNAJC21 (BioGRID) [PMID 33957083]; DNAJC7 (BioGRID) [PMID 33957083]; DNM3 (IntAct) [PMID 25036637]; DUSP13A (BioGRID) [PMID 27432908]; DUSP13B (BioGRID) [PMID 27432908]; DYRK4 (IntAct/BioGRID) [PMID 32707033]; E2F1 (BIND) [PMID 12808131]; ECT2 (BioGRID) [PMID 31586073]; EEF1A1 (BioGRID) [PMID 35831314]; EEF1A2 (BioGRID) [PMID 35831314]; EEF2 (BioGRID) [PMID 35831314]; EFTUD2 (BioGRID) [PMID 28515276]; EGLN3 (BioGRID) [PMID 26972000].
CACYBP interacts with EIF1B (IntAct) [PMID 17353931]; EIF2AK1 (IntAct/BioGRID) [PMID 32707033]; EIF2AK4 (IntAct) [PMID 25036637]; EIF6 (IntAct) [PMID 17353931]; EPB41 (IntAct) [PMID 17353931]; ERBB2 (IntAct/BioGRID) [PMID 25036637, 31980649]; ERCC2 (IntAct) [PMID 25036637]; ESR1 (BioGRID) [PMID 23403292]; EWSR1 (BioGRID) [PMID 24999758]; EYA3 (BioGRID) [PMID 27432908]; FAF1 (BioGRID) [PMID 28443643]; FAM120C (BioGRID) [PMID 29395067]; FAS (BioGRID) [PMID 34917906]; FBH1 (IntAct) [PMID 25036637]; FBXO24 (IntAct) [PMID 25036637]; FBXO7 (BioGRID) [PMID 27503909]; FBXW2 (IntAct) [PMID 25036637]; FBXW5 (BioGRID) [PMID 37689310]; FERMT1 (BioGRID) [PMID 26344197]; FGFR3 (IntAct/BioGRID) [PMID 35384245]; FGFR4 (IntAct/BioGRID) [PMID 35384245]; FHIP2B (IntAct) [PMID 34882091]; FKBP4 (IntAct/BioGRID) [PMID 25036637]; FKBP5 (IntAct/BioGRID) [PMID 25036637, 35271311]; FKBP8 (IntAct/BioGRID) [PMID 25036637, 35271311].
CACYBP interacts with FLT4 (IntAct/BioGRID) [PMID 35384245]; FN1 (IntAct/BioGRID) [PMID 19738201]; FOS (IntAct) [PMID 20195357]; FOXK1 (BioGRID) [PMID 35831314]; FRMD5 (IntAct/BioGRID) [PMID 24366813]; FTSJ1 (IntAct) [PMID 17353931]; FZR1 (BioGRID) [PMID 33306668]; GAPDH (BioGRID) [PMID 35831314]; GBF1 (BioGRID) [PMID 31519766]; GH1 (IntAct) [PMID 17353931]; GLE1 (BioGRID) [PMID 29395067]; GNA13 (IntAct) [PMID 25036637]; GNA15 (IntAct) [PMID 25036637]; GNAZ (IntAct) [PMID 25036637]; GNB2 (BioGRID) [PMID 37689310]; GRK6 (IntAct/BioGRID) [PMID 32707033]; GSK3B (BioGRID) [PMID 35831314]; HDAC4 (BioGRID) [PMID 27684187]; HDAC6 (IntAct) [PMID 25036637]; HLA-B (IntAct) [PMID 17353931]; HNF4A (BIND) [PMID 14988562]; HNRNPA0 (BioGRID) [PMID 22939629]; HNRNPAB (BioGRID) [PMID 29806702]; HNRNPD (BioGRID) [PMID 35831314]; HNRNPM (BioGRID) [PMID 35831314].
CACYBP interacts with HNRNPUL1 (BioGRID) [PMID 35831314]; HRAS (IntAct/BioGRID) [PMID 34591612]; HSD17B10 (BioGRID) [PMID 26344197]; HSP90AA1 (IntAct/BioGRID) [PMID 19875381, 27249023]; HSP90AB1 (IntAct/BioGRID) [PMID 25036637]; HSP90B1 (BioGRID) [PMID 27249023]; HSPA8 (BioGRID) [PMID 32687490]; HSPA9 (BioGRID) [PMID 35831314]; IFI16 (IntAct/BioGRID) [PMID 25665578]; IKBKE (IntAct) [PMID 17353931]; ILF3 (BioGRID) [PMID 35831314]; ILK (IntAct/BioGRID) [PMID 32707033]; IPO11 (BioGRID) [PMID 22863883]; IRS4 (IntAct/BioGRID) [PMID 25036637]; ISG15 (BioGRID) [PMID 34599178]; ITGA4 (BioGRID) [PMID 22623428]; ITPRIP (IntAct) [PMID 25036637]; JUN (IntAct) [PMID 25609649]; KAT6A (BioGRID) [PMID 36180891]; KCNK3 (IntAct) [PMID 36012204]; KDM4A (IntAct) [PMID 23871696]; KEAP1 (IntAct) [PMID 25036637]; KIF14 (BioGRID) [PMID 31586073]; KLHL1 (IntAct) [PMID 25036637]; KLHL38 (IntAct) [PMID 25036637].
CACYBP interacts with LAMTOR1 (BioGRID) [PMID 34079125]; LCK (BioGRID) [PMID 34079125]; LGALS9 (BioGRID) [PMID 31995728]; LMAN1 (BioGRID) [PMID 34079125]; LRRK1 (IntAct/BioGRID) [PMID 32707033]; LRRK2 (IntAct/BioGRID) [PMID 31046837]; MAB21L4 (BioGRID) [PMID 35705526]; MAGI1 (IntAct) [PMID 28514442]; MAP2K7 (IntAct/BioGRID) [PMID 32707033]; MAP4K4 (BioGRID) [PMID 32640226]; MAP4K5 (BioGRID) [PMID 32640226]; MAPK1 (BioGRID) [PMID 21110948, 29806702]; MAPK13 (IntAct) [PMID 19135240]; MAPK15 (IntAct/BioGRID) [PMID 32707033]; MAPK4 (IntAct/BioGRID) [PMID 32707033]; MAPT (IntAct) [PMID 26269332, 35063084]; MAX (BIND) [PMID 12808131]; MCC (IntAct) [PMID 17353931]; MCM5 (IntAct) [PMID 25036637]; MCM7 (IntAct) [PMID 25036637]; METTL1 (BioGRID) [PMID 22863883]; MFN2 (BioGRID) [PMID 32877691]; MOS (IntAct) [PMID 25036637]; MPG (IntAct) [PMID 17353931]; MTCH1 (BioGRID) [PMID 32877691].
CACYBP interacts with MYC (BIND/BioGRID) [PMID 12808131, 35013218]; MYCN (BioGRID) [PMID 35013218]; NAA20 (BioGRID) [PMID 26344197]; NAA25 (BioGRID) [PMID 26344197]; NAA40 (BioGRID) [PMID 33916271]; NAT10 (IntAct) [PMID 25036637]; NBR1 (BioGRID) [PMID 33545068]; NDN (IntAct/BioGRID) [PMID 32529326]; NEK8 (IntAct/BioGRID) [PMID 26638075, 32707033]; NFATC2 (BioGRID) [PMID 27637333]; NFYC (IntAct/BioGRID) [PMID 35140242]; NHERF2 (BioGRID) [PMID 33961781]; NLRP12 (IntAct) [PMID 25036637]; NME2 (IntAct) [PMID 17353931]; NOD1 (IntAct) [PMID 25036637]; NPHP1 (IntAct/BioGRID) [PMID 26638075]; NPHP4 (IntAct/BioGRID) [PMID 26638075]; NPM1 (BioGRID) [PMID 29806702]; NR2C2 (BioGRID) [PMID 30463901]; NTRK1 (IntAct/BioGRID) [PMID 25921289, 35384245]; OFD1 (IntAct/BioGRID) [PMID 26638075]; OPTN (BioGRID) [PMID 33545068]; OTUB1 (IntAct) [PMID 26752685]; OTUD4 (BioGRID) [PMID 29395067]; OTUD5 (IntAct/BioGRID) [PMID 19615732].
CACYBP interacts with OTULIN (BioGRID) [PMID 36398858]; PARP1 (BioGRID) [PMID 35013556]; PATL1 (BioGRID) [PMID 29395067]; PCM1 (BioGRID) [PMID 35384245, 35705526]; PDLIM5 (BioGRID) [PMID 35831314]; PEA15 (BioGRID) [PMID 24710276]; PEBP1 (IntAct/BioGRID) [PMID 31980649]; PEX14 (BioGRID) [PMID 34079125]; PFKL (BioGRID) [PMID 35831314]; PHLPP1 (BioGRID) [PMID 33397691]; PIH1D1 (BioGRID) [PMID 28515276]; PINK1 (BioGRID) [PMID 31300519]; PINX1 (IntAct/BioGRID) [PMID 21988832]; PITRM1 (BioGRID) [PMID 35831314]; PIWIL1 (IntAct) [PMID 25036637]; PIWIL4 (IntAct) [PMID 25036637]; PLEKHA4 (BioGRID) [PMID 31091453]; PLOD1 (BioGRID) [PMID 35831314]; POLR1D (BioGRID) [PMID 35271311]; PPEF2 (IntAct/BioGRID) [PMID 27880917]; PPM1B (BioGRID) [PMID 37506885]; PPP6R2 (IntAct/BioGRID) [PMID 24255178]; PRDX1 (BioGRID) [PMID 22863883]; PRDX2 (BioGRID) [PMID 22863883]; PREP (BioGRID) [PMID 35831314].
CACYBP interacts with PRKAB1 (IntAct) [PMID 17353931]; PRKACG (IntAct/BioGRID) [PMID 32707033]; PRKAG3 (IntAct/BioGRID) [PMID 32707033]; PRKCA (BioGRID) [PMID 11927578]; PRKN (BioGRID) [PMID 35256949, 35987950]; PRPF31 (BioGRID) [PMID 29806702]; PRRC2C (BioGRID) [PMID 35831314]; PSKH2 (IntAct/BioGRID) [PMID 32707033]; PSMA4 (BioGRID) [PMID 35831314]; PSME1 (BioGRID) [PMID 35831314]; PTGES3 (BioGRID) [PMID 35271311]; PTK2 (BioGRID) [PMID 34079125]; PTPN11 (BioGRID) [PMID 35831314]; PTPN3 (BioGRID) [PMID 27432908, 28675297]; PXMP2 (BioGRID) [PMID 34079125]; PYHIN1 (BioGRID) [PMID 25665578]; RAB1A (BioGRID) [PMID 35831314]; RAB25 (BioGRID) [PMID 37232246]; RAB8A (BioGRID) [PMID 31213539]; RAC3 (IntAct) [PMID 20195357]; RAD54L2 (IntAct) [PMID 25036637]; RAF1 (IntAct) [PMID 25036637]; RAG1 (IntAct) [PMID 25036637]; RARA (BioGRID) [PMID 29806702]; RBM4B (BioGRID) [PMID 35831314].
CACYBP interacts with REC8 (IntAct) [PMID 25036637]; RECQL4 (BioGRID) [PMID 29229926]; RET (IntAct/BioGRID) [PMID 35384245, 35705526]; RGS11 (IntAct) [PMID 25036637]; RHOBTB1 (BioGRID) [PMID 31871319]; RHOBTB2 (BioGRID) [PMID 31871319]; RHOG (BioGRID) [PMID 31871319]; RICTOR (BioGRID) [PMID 35973513]; RIPK1 (IntAct/BioGRID) [PMID 32707033]; RND2 (BioGRID) [PMID 31871319]; RNF41 (IntAct/BioGRID) [PMID 25036637, 29560723, 31213539, 31754404]; RPAP3 (IntAct/BioGRID) [PMID 25036637]; RPL7A (IntAct/BioGRID) [PMID 30021884]; RPTOR (BioGRID) [PMID 25940091]; RUVBL2 (BioGRID) [PMID 35271311]; S100A1 (HPRD) [PMID 12042313]; S100A12 (HPRD) [PMID 12042313]; S100A2 (IntAct) [PMID 31837246]; S100A4 (IntAct) [PMID 31837246]; S100A5 (IntAct) [PMID 31837246]; S100A6 (IntAct/BioGRID/HPRD) [PMID 12042313, 18803400, 22295074, 29534068, 31837246, 33961781]; S100B (HPRD) [PMID 12042313]; S100P (IntAct/HPRD) [PMID 12042313, 31837246]; SAMM50 (BioGRID) [PMID 32877691]; SGK3 (IntAct/BioGRID) [PMID 32707033].
CACYBP interacts with SIAH1 (IntAct/BioGRID/HPRD) [PMID 11389839, 12421809, 16085652, 20181957, 22295074, 23208506 and 2 more]; SIAH2 (IntAct/HPRD) [PMID 11389839]; SIK3 (IntAct/BioGRID) [PMID 32707033]; SIM2 (IntAct) [PMID 25036637]; SIRT6 (BioGRID) [PMID 34244565]; SKP1 (IntAct/BioGRID/HPRD) [PMID 11389839, 22295074, 25241761, 27099442, 28196083, 29099417 and 1 more]; SKP2 (IntAct) [PMID 25036637]; SLC25A12 (BioGRID) [PMID 32877691]; SMARCD2 (IntAct) [PMID 25036637]; SNCA (BioGRID) [PMID 33049998]; SNRPB (BioGRID) [PMID 29806702]; SNX27 (BioGRID) [PMID 34315543]; SNX4 (IntAct/BioGRID) [PMID 28514442, 33961781]; SQSTM1 (BioGRID) [PMID 33545068]; STAU1 (BioGRID) [PMID 36232890]; STIP1 (BioGRID) [PMID 33239621]; STK3 (IntAct/BioGRID) [PMID 20562859]; STK32C (IntAct/BioGRID) [PMID 32707033]; STUB1 (BioGRID) [PMID 31754404]; SUGT1 (IntAct/BioGRID) [PMID 25036637]; SWSAP1 (IntAct) [PMID 31665741]; SYMPK (BioGRID) [PMID 29395067]; TAF1 (BIND) [PMID 12808131]; TAGLN2 (BioGRID) [PMID 26344197]; TBL1X (IntAct/BioGRID/HPRD) [PMID 11389839, 25241761, 35831314].
CACYBP interacts with TDRD9 (IntAct) [PMID 25036637]; TESK2 (IntAct/BioGRID) [PMID 32707033]; TET3 (IntAct) [PMID 25036637]; TFDP3 (IntAct) [PMID 25036637]; TFE3 (IntAct) [PMID 17353931]; TGOLN2 (BioGRID) [PMID 35696571]; TIPARP (BioGRID) [PMID 35439318]; TNIK (IntAct) [PMID 17353931]; TP53BP1 (BioGRID) [PMID 22990118]; TPD52 (BioGRID) [PMID 22863883]; TRAF3IP1 (BioGRID) [PMID 31754404]; TRAF6 (IntAct) [PMID 17353931]; TRIM17 (IntAct) [PMID 25036637]; TRIM43 (IntAct) [PMID 25036637]; TRIM67 (BioGRID) [PMID 36215168]; TSSK1B (IntAct/BioGRID) [PMID 32707033]; TSSK2 (IntAct/BioGRID) [PMID 32707033]; TUBA4A (BioGRID) [PMID 34079125]; TUBB (BioGRID) [PMID 34079125]; TUBG1 (IntAct/BioGRID) [PMID 29568061]; UBB (BioGRID) [PMID 31754404]; UBC (BioGRID) [PMID 31754404]; UBE2I (BioGRID) [PMID 24078263]; UFL1 (BioGRID) [PMID 32807901]; URI1 (IntAct) [PMID 25036637].
CACYBP interacts with USP13 (IntAct/BioGRID) [PMID 19615732]; USP18 (IntAct) [PMID 25036637]; USP19 (BioGRID) [PMID 26344197]; USP49 (IntAct) [PMID 25036637]; VAT1 (BioGRID) [PMID 35831314]; VCAM1 (IntAct/BioGRID) [PMID 19738201, 22623428]; VIRMA (BioGRID) [PMID 29507755]; WDTC1 (BioGRID) [PMID 37689310]; WSB2 (IntAct) [PMID 25036637]; WWOX (BioGRID) [PMID 30619736]; ZRANB1 (IntAct/BioGRID) [PMID 19615732, 35944360].
CACYBP is in a complex with SIAH1 (CORUM) [PMID 11389839]; SKP1 (CORUM) [PMID 11389839]; TBL1X (CORUM) [PMID 11389839].